Cheilitis
Homo sapiens, Enrichr library GeDiPNet 2023

Set type: genes associated with a disease
Resource: http://gedipnet.bicnirrh.res.in/

Genes (11):
CLEC7A, COL7A1, FERMT1, IL17F, IL17RA, IL17RC, MBTPS2, OCRL, SLC39A4, SLC46A1, TRAF3IP2
